Organism: Drosophila melanogaster
Source: Gene Ontology annotations
Aspect: biological process
Evidence codes: IMP mutant phenotype; ISS sequence or structural similarity

Genes annotated directly (15):
- eas (easily shocked): involved in, IMP PMID:7932299
- jus (julius seizure): involved in, IMP PMID:12454073
- kcc (kazachoc): involved in, IMP PMID:12454073
- nan (nanchung): acts upstream of, IMP PMID:32761438
- nompC (no mechanoreceptor potential C): acts upstream of, IMP PMID:32761438 | involved in, IMP PMID:10744543
- pain (painless): involved in, IMP PMID:22343891
- para (paralytic): involved in, IMP PMID:7932299
- Piezo (piezo): involved in, IMP PMID:22343891
- ppk (pickpocket): involved in, IMP PMID:22343891
- Pzl (Piezo-like): involved in, ISS
- Root (Rootletin): involved in, IMP PMID:26140210
- tko (technical knockout): involved in, IMP PMID:11560901; IMP PMID:7932299
- Tmem63 (Transmembrane protein 63): acts upstream of, IMP PMID:33657409
- TrpA1 (Transient receptor potential cation channel A1): involved in, IMP PMID:22347718
- tutl (turtle): involved in, IMP PMID:23107101

Further genes annotated to more specific terms (1):
- btv (beethoven)

GO term: mechanosensory behavior
Behavior that is dependent upon the sensation of a mechanical stimulus.
Identifier: GO:0007638
Synonyms: behavioral response to mechanical stimulus; behavioural response to mechanical stimulus; mechanosensory behaviour
Parent terms: is a behavior; part of response to mechanical stimulus
Child terms with annotated genes: auditory behavior (2)
